Organism: Homo sapiens
Source: Gene Ontology annotations
Aspect: biological process
Evidence codes: IDA direct assay; IEA electronic annotation; ISS sequence or structural similarity

Genes annotated directly (6):
- ARG2 (arginase 2): involved in, IEA
- IFNL1 (interferon lambda 1): involved in, IDA PMID:19346497
- LILRA5 (leukocyte immunoglobulin like receptor A5): involved in, IDA (occurs in peripheral blood mononuclear cell) PMID:19009525
- LEF1 (lymphoid enhancer binding factor 1): involved in, IDA PMID:18445004
- IFNA2 (interferon alpha 2): involved in, IDA PMID:20554961
- TNFRSF21 (TNF receptor superfamily member 21): involved in, ISS; IEA

GO term: negative regulation of interleukin-13 production
Any process that stops, prevents, or reduces the frequency, rate, or extent of interleukin-13 production.
Identifier: GO:0032696
Synonyms: down regulation of interleukin-13 production; down-regulation of interleukin-13 production; downregulation of interleukin-13 production; negative regulation of IL-13 production
Parent terms: is a negative regulation of cytokine production; is a regulation of interleukin-13 production
Regulates: negatively regulates interleukin-13 production
